microRNA set: Cataract
Species: Homo sapiens
Database: miEAA, MNDR precursor

microRNAs (549):
hsa-let-7a-1, hsa-let-7a-2, hsa-let-7a-3, hsa-let-7b, hsa-let-7c, hsa-let-7d, hsa-let-7e, hsa-let-7f-1, hsa-let-7f-2, hsa-let-7g, hsa-let-7i, hsa-mir-1-1, hsa-mir-1-2, hsa-mir-100, hsa-mir-101-1, hsa-mir-101-2, hsa-mir-103a-1, hsa-mir-103a-2, hsa-mir-103b-1, hsa-mir-103b-2, hsa-mir-105-1, hsa-mir-105-2, hsa-mir-106a, hsa-mir-106b, hsa-mir-107,
hsa-mir-10a, hsa-mir-10b, hsa-mir-1179, hsa-mir-1180, hsa-mir-1181, hsa-mir-1183, hsa-mir-1184-1, hsa-mir-1202, hsa-mir-1207, hsa-mir-122, hsa-mir-1224, hsa-mir-1227, hsa-mir-1228, hsa-mir-1229, hsa-mir-1231, hsa-mir-1233-1, hsa-mir-1233-2, hsa-mir-1234, hsa-mir-1236, hsa-mir-124-1, hsa-mir-124-2, hsa-mir-124-3, hsa-mir-1245a, hsa-mir-1245b, hsa-mir-1246,
hsa-mir-1247, hsa-mir-1249, hsa-mir-1256, hsa-mir-1258, hsa-mir-125a, hsa-mir-125b-1, hsa-mir-125b-2, hsa-mir-126, hsa-mir-1260a, hsa-mir-1266, hsa-mir-127, hsa-mir-1271, hsa-mir-1273c, hsa-mir-1275, hsa-mir-128-1, hsa-mir-128-2, hsa-mir-1285-1, hsa-mir-1285-2, hsa-mir-1286, hsa-mir-1287, hsa-mir-129-1, hsa-mir-129-2, hsa-mir-1290, hsa-mir-1293, hsa-mir-1296,
hsa-mir-1297, hsa-mir-1299, hsa-mir-1301, hsa-mir-1302-1, hsa-mir-1302-2, hsa-mir-1302-3, hsa-mir-1302-4, hsa-mir-1302-5, hsa-mir-1302-6, hsa-mir-1302-7, hsa-mir-1302-8, hsa-mir-1303, hsa-mir-1305, hsa-mir-130a, hsa-mir-130b, hsa-mir-132, hsa-mir-1322, hsa-mir-1323, hsa-mir-133a-1, hsa-mir-133a-2, hsa-mir-134, hsa-mir-135a-1, hsa-mir-135a-2, hsa-mir-135b, hsa-mir-136,
hsa-mir-138-1, hsa-mir-138-2, hsa-mir-139, hsa-mir-140, hsa-mir-141, hsa-mir-142, hsa-mir-143, hsa-mir-144, hsa-mir-145, hsa-mir-1469, hsa-mir-146a, hsa-mir-146b, hsa-mir-1471, hsa-mir-147a, hsa-mir-147b, hsa-mir-148a, hsa-mir-148b, hsa-mir-149, hsa-mir-150, hsa-mir-151a, hsa-mir-151b, hsa-mir-152, hsa-mir-153-1, hsa-mir-153-2, hsa-mir-154,
hsa-mir-155, hsa-mir-15a, hsa-mir-15b, hsa-mir-16-1, hsa-mir-16-2, hsa-mir-17, hsa-mir-181a-1, hsa-mir-181a-2, hsa-mir-181b-1, hsa-mir-181b-2, hsa-mir-181c, hsa-mir-181d, hsa-mir-182, hsa-mir-1827, hsa-mir-183, hsa-mir-184, hsa-mir-185, hsa-mir-186, hsa-mir-187, hsa-mir-188, hsa-mir-18a, hsa-mir-18b, hsa-mir-1909, hsa-mir-190a, hsa-mir-190b,
hsa-mir-191, hsa-mir-1915, hsa-mir-192, hsa-mir-193a, hsa-mir-193b, hsa-mir-194-1, hsa-mir-194-2, hsa-mir-195, hsa-mir-196a-1, hsa-mir-196a-2, hsa-mir-196b, hsa-mir-197, hsa-mir-1972-1, hsa-mir-198, hsa-mir-199a-1, hsa-mir-199a-2, hsa-mir-199b, hsa-mir-19a, hsa-mir-19b-1, hsa-mir-19b-2, hsa-mir-200a, hsa-mir-200b, hsa-mir-200c, hsa-mir-202, hsa-mir-203a,
hsa-mir-204, hsa-mir-205, hsa-mir-208a, hsa-mir-208b, hsa-mir-20a, hsa-mir-20b, hsa-mir-21, hsa-mir-210, hsa-mir-211, hsa-mir-2110, hsa-mir-212, hsa-mir-214, hsa-mir-215, hsa-mir-216a, hsa-mir-216b, hsa-mir-217, hsa-mir-218-1, hsa-mir-218-2, hsa-mir-22, hsa-mir-221, hsa-mir-222, hsa-mir-223, hsa-mir-224, hsa-mir-2355, hsa-mir-23a,
hsa-mir-23b, hsa-mir-24-1, hsa-mir-24-2, hsa-mir-25, hsa-mir-26a-1, hsa-mir-26a-2, hsa-mir-26b, hsa-mir-27a, hsa-mir-27b, hsa-mir-28, hsa-mir-2861, hsa-mir-296, hsa-mir-297, hsa-mir-298, hsa-mir-299, hsa-mir-29a, hsa-mir-29b-1, hsa-mir-29b-2, hsa-mir-29c, hsa-mir-300, hsa-mir-301a, hsa-mir-301b, hsa-mir-302a, hsa-mir-302b, hsa-mir-302c,
hsa-mir-302d, hsa-mir-302e, hsa-mir-302f, hsa-mir-30a, hsa-mir-30b, hsa-mir-30c-1, hsa-mir-30c-2, hsa-mir-30d, hsa-mir-30e, hsa-mir-31, hsa-mir-3130-1, hsa-mir-3130-2, hsa-mir-3148, hsa-mir-3151, hsa-mir-3163, hsa-mir-3179-1, hsa-mir-3179-2, hsa-mir-3179-3, hsa-mir-3186, hsa-mir-3196, hsa-mir-32, hsa-mir-320a, hsa-mir-320b-1, hsa-mir-320b-2, hsa-mir-320c-1,
hsa-mir-320c-2, hsa-mir-320d-1, hsa-mir-320d-2, hsa-mir-320e, hsa-mir-323a, hsa-mir-323b, hsa-mir-324, hsa-mir-325, hsa-mir-326, hsa-mir-328, hsa-mir-329-1, hsa-mir-329-2, hsa-mir-330, hsa-mir-331, hsa-mir-335, hsa-mir-337, hsa-mir-338, hsa-mir-339, hsa-mir-33a, hsa-mir-33b, hsa-mir-340, hsa-mir-342, hsa-mir-345, hsa-mir-346, hsa-mir-34a,
hsa-mir-34b, hsa-mir-34c, hsa-mir-361, hsa-mir-362, hsa-mir-363, hsa-mir-365a, hsa-mir-365b, hsa-mir-367, hsa-mir-369, hsa-mir-370, hsa-mir-371a, hsa-mir-372, hsa-mir-373, hsa-mir-374a, hsa-mir-374b, hsa-mir-375, hsa-mir-376a-1, hsa-mir-376a-2, hsa-mir-376b, hsa-mir-376c, hsa-mir-377, hsa-mir-378a, hsa-mir-378b, hsa-mir-378c, hsa-mir-378d-1,
hsa-mir-378d-2, hsa-mir-378e, hsa-mir-378f, hsa-mir-378g, hsa-mir-378h, hsa-mir-378i, hsa-mir-379, hsa-mir-381, hsa-mir-382, hsa-mir-383, hsa-mir-384, hsa-mir-3940, hsa-mir-409, hsa-mir-410, hsa-mir-411, hsa-mir-421, hsa-mir-422a, hsa-mir-423, hsa-mir-424, hsa-mir-425, hsa-mir-4257, hsa-mir-429, hsa-mir-4306, hsa-mir-431, hsa-mir-432,
hsa-mir-433, hsa-mir-448, hsa-mir-449a, hsa-mir-449b, hsa-mir-449c, hsa-mir-450a-1, hsa-mir-450a-2, hsa-mir-450b, hsa-mir-451a, hsa-mir-451b, hsa-mir-452, hsa-mir-454, hsa-mir-455, hsa-mir-483, hsa-mir-484, hsa-mir-485, hsa-mir-486-1, hsa-mir-487a, hsa-mir-487b, hsa-mir-488, hsa-mir-489, hsa-mir-490, hsa-mir-491, hsa-mir-492, hsa-mir-493,
hsa-mir-494, hsa-mir-495, hsa-mir-497, hsa-mir-498, hsa-mir-499a, hsa-mir-499b, hsa-mir-500a, hsa-mir-500b, hsa-mir-501, hsa-mir-502, hsa-mir-503, hsa-mir-504, hsa-mir-505, hsa-mir-506, hsa-mir-507, hsa-mir-508, hsa-mir-509-1, hsa-mir-509-2, hsa-mir-509-3, hsa-mir-510, hsa-mir-511, hsa-mir-512-1, hsa-mir-512-2, hsa-mir-513a-1, hsa-mir-513a-2,
hsa-mir-513b, hsa-mir-513c, hsa-mir-514a-1, hsa-mir-514a-2, hsa-mir-514a-3, hsa-mir-515-1, hsa-mir-515-2, hsa-mir-516a-1, hsa-mir-516a-2, hsa-mir-516b-1, hsa-mir-516b-2, hsa-mir-517a, hsa-mir-517c, hsa-mir-518a-1, hsa-mir-518a-2, hsa-mir-518b, hsa-mir-518c, hsa-mir-518e, hsa-mir-518f, hsa-mir-519a-1, hsa-mir-519a-2, hsa-mir-519b, hsa-mir-519c, hsa-mir-519d, hsa-mir-519e,
hsa-mir-520a, hsa-mir-520b, hsa-mir-520c, hsa-mir-520d, hsa-mir-520e, hsa-mir-520f, hsa-mir-520g, hsa-mir-520h, hsa-mir-521-1, hsa-mir-521-2, hsa-mir-522, hsa-mir-523, hsa-mir-524, hsa-mir-525, hsa-mir-526a-1, hsa-mir-526a-2, hsa-mir-526b, hsa-mir-527, hsa-mir-532, hsa-mir-539, hsa-mir-542, hsa-mir-544a, hsa-mir-544b, hsa-mir-545, hsa-mir-548a-1,
hsa-mir-548a-2, hsa-mir-548a-3, hsa-mir-548b, hsa-mir-548c, hsa-mir-548d-1, hsa-mir-548d-2, hsa-mir-550a-1, hsa-mir-550a-2, hsa-mir-550a-3, hsa-mir-550b-1, hsa-mir-550b-2, hsa-mir-551a, hsa-mir-552, hsa-mir-557, hsa-mir-561, hsa-mir-564, hsa-mir-567, hsa-mir-569, hsa-mir-570, hsa-mir-571, hsa-mir-572, hsa-mir-574, hsa-mir-575, hsa-mir-577, hsa-mir-582,
hsa-mir-583, hsa-mir-584, hsa-mir-589, hsa-mir-590, hsa-mir-591, hsa-mir-592, hsa-mir-593, hsa-mir-595, hsa-mir-596, hsa-mir-598, hsa-mir-599, hsa-mir-600, hsa-mir-601, hsa-mir-602, hsa-mir-603, hsa-mir-605, hsa-mir-608, hsa-mir-610, hsa-mir-611, hsa-mir-612, hsa-mir-614, hsa-mir-615, hsa-mir-616, hsa-mir-617, hsa-mir-619,
hsa-mir-621, hsa-mir-622, hsa-mir-624, hsa-mir-625, hsa-mir-627, hsa-mir-628, hsa-mir-629, hsa-mir-630, hsa-mir-632, hsa-mir-633, hsa-mir-635, hsa-mir-636, hsa-mir-637, hsa-mir-638, hsa-mir-640, hsa-mir-641, hsa-mir-642a, hsa-mir-642b, hsa-mir-646, hsa-mir-647, hsa-mir-648, hsa-mir-650, hsa-mir-652, hsa-mir-654, hsa-mir-655,
hsa-mir-657, hsa-mir-658, hsa-mir-659, hsa-mir-660, hsa-mir-661, hsa-mir-662, hsa-mir-663a, hsa-mir-663b, hsa-mir-664a, hsa-mir-668, hsa-mir-671, hsa-mir-675, hsa-mir-7-1, hsa-mir-7-2, hsa-mir-7-3, hsa-mir-708, hsa-mir-711, hsa-mir-718, hsa-mir-744, hsa-mir-758, hsa-mir-760, hsa-mir-765, hsa-mir-766, hsa-mir-767, hsa-mir-769,
hsa-mir-873, hsa-mir-874, hsa-mir-885, hsa-mir-9-1, hsa-mir-9-2, hsa-mir-9-3, hsa-mir-922, hsa-mir-92a-1, hsa-mir-92a-2, hsa-mir-92b, hsa-mir-93, hsa-mir-933, hsa-mir-935, hsa-mir-938, hsa-mir-941-1, hsa-mir-941-3, hsa-mir-941-4, hsa-mir-942, hsa-mir-944, hsa-mir-95, hsa-mir-96, hsa-mir-98, hsa-mir-99a, hsa-mir-99b
